# abnormal vestibular system physiology

Organism: Mus musculus (genes given as human orthologs)
Source: Harmonizome dataset MPO Gene-Phenotype Associations
Set type: phenotype
Association: gene-phenotype associations from phenotyping studies of knockout mice
Measurement: association by various assays depending on phenotype

any functional anomaly of the sensory system responsible for the sense of head position and movement of the body through space; such anomalies may result in impaired balance, dizziness, poor regulation of postural muscle tone and inability to detect quick movements of the head (Mammalian Phenotype Ontology, MP_0004742)

Genes (44):
MBP, WNT1, HR, SLC4A11, SPTBN4, EPS8L2, SLITRK6, KCNA10, CLRN1, OTOP1, COCH, NOX3, GRID2, POU3F4, GRXCR1, ESPN, BLOC1S5, EPHB2, LYST, CDH23, IREB2, CSF1, USH1G, AHR, SLC30A4,
NR4A3, POU4F3, GFI1, BLOC1S6, AP3D1, SLC26A4, MYO7A, PCDH15, CTNNA2, TMPRSS3, BMP4, MYO6, ATP2B2, QKI, TMIE, SOBP, LOC102723475, CYBA, S1PR2

Link: http://www.informatics.jax.org/searches/Phat.cgi?id=MP:0004742
